Relations of Homo sapiens ADPRHL1 in curated interaction databases, through Pathway Commons

ADPRHL1 interacts with CRYAA (BioGRID) [PMID 24453475]; HNF4A (BIND) [PMID 14988562]; PRNP (BioGRID) [PMID 36543142].